TG(22:2(13Z,16Z)/18:3(9Z,12Z,15Z)/22:5(4Z,7Z,10Z,13Z,16Z))
Homo sapiens, Harmonizome dataset HMDB Metabolites of Enzymes

Link: http://www.hmdb.ca/metabolites/HMDB54573
Set type: metabolite
Association: protein-metabolite associations by manual literature curation
Measurement: association by literature curation

Genes (34):
- APOA1 (apolipoprotein A1)
- APOA4 (apolipoprotein A4)
- APOA5 (apolipoprotein A5)
- APOB (apolipoprotein B)
- APOC3 (apolipoprotein C3)
- APOE (apolipoprotein E)
- CD36 (CD36 molecule (CD36 blood group))
- CEL (carboxyl ester lipase)
- CES1 (carboxylesterase 1)
- CETP (cholesteryl ester transfer protein)
- CPT1A (carnitine palmitoyltransferase 1A)
- CPT1B (carnitine palmitoyltransferase 1B)
- CPT2 (carnitine palmitoyltransferase 2)
- DGAT1 (diacylglycerol O-acyltransferase 1)
- DGAT2 (diacylglycerol O-acyltransferase 2)
- LIPA (lipase A, lysosomal acid type)
- LIPC (lipase C, hepatic type)
- LIPE (lipase E, hormone sensitive type)
- LIPF (lipase F, gastric type)
- LIPG (lipase G, endothelial type)
- LPL (lipoprotein lipase)
- MGLL (monoglyceride lipase)
- MOGAT1 (monoacylglycerol O-acyltransferase 1)
- MOGAT2 (monoacylglycerol O-acyltransferase 2)
- MOGAT3 (monoacylglycerol O-acyltransferase 3)
- MTTP (microsomal triglyceride transfer protein)
- P4HB (prolyl 4-hydroxylase subunit beta)
- PLB1 (phospholipase B1)
- PNLIP (pancreatic lipase)
- PNLIPRP1 (pancreatic lipase related protein 1)
- PNLIPRP2 (pancreatic lipase related protein 2 (gene/pseudogene))
- PNPLA3 (patatin like domain 3, 1-acylglycerol-3-phosphate O-acyltransferase)
- PNPLA4 (patatin like domain 4, phospholipase and triacylglycerol lipase)
- SLC27A1 (solute carrier family 27 member 1)
